# MP_INCREASED_ACTIVATED_T_CELL_NUMBER

Organism: Mus musculus
Source: MSigDB 2026.2.Mm, Mammalian Phenotype Ontology

greater than normal numbers of effector T cells

Members (30):
Lair1 Il6st Ndfip1 Ncf2 Sh2b3 Pik3cd Foxp3 Havcr1 Prf1 Il2rb Fbxo7 Rigi Clec4g Il2 Rc3h1 Cimap2 Ftx Socs1 Nlrp3 N4bp1 Nfkbia Lat Tnk2 Lck Dusp10
Grap2 Ccr6 Nfatc2 Zap70 Cd274

Exact source: MP:0001829
